Organism: Homo sapiens
Source: DSigDB
Evidence: Therapeutic Target Database

Inhibitor (6):
- HTR1D (5-hydroxytryptamine receptor 1D)
- HTR4 (5-hydroxytryptamine receptor 4)
- HTR2C (5-hydroxytryptamine receptor 2C)
- ADRA2C (adrenoceptor alpha 2C)
- ADRA2A (adrenoceptor alpha 2A)
- HTR2B (5-hydroxytryptamine receptor 2B)

Compound: CHEMBL371300
